MYRF-AS1
Homo sapiens, Enrichr library lncHUB lncRNA Co-Expression

Set type: genes whose expression correlates most with the named gene across public RNA-seq samples
Resource: https://amp.pharm.mssm.edu/lnchub/

Genes (100):
CCNI2, TSC22D4, PCDHGA8, DIPK1C, FMN2, PCDHGB7, TTC9B, ALDOC, NRXN1, IL17D, PCDHGC5, PCDHGA10, TMEM240, ELAVL3, PLEKHB1, PCDHGA6, TMEM59L, PCBP4, KCTD17, APC2, MAPK8IP1, NRXN2, RPS6KL1, PCDHGB6, TUBG2,
PCDHGA7, METRN, SMIM45, LRRC4B, PAQR8, HEPN1, GDI1, APBB1, CELF5, ATP1B2, PCDHGA5, SERP2, CERS1, CEND1, PCDHGC4, PCDHGA9, PCDHGA12, PCDHGA4, CORO2B, LHFPL4, PPP2R2B, REEP2, THRA, CMTM5, BRSK2,
FBLL1, KCNJ10, CACNG7, PRKAR1B, EFR3B, PRRT1, PCDHGB5, MON1A, PCDHGB3, TMEM198, RNF157, PCDHGB1, SEPTIN3, PCDHGB2, ABR, SMOX, ATP6V1G2, TMEM151B, APBA2, STMN4, GDF1, SFXN5, ENHO, BRSK1, ITPK1,
ARHGDIG, CASKIN1, MTSS2, TMPRSS5, CLIP2, GAREM2, TAFA5, PCDHGA1, FEZ1, DAGLA, NLGN3, SPATA2, RAB41, ACSL6, GNAO1, VXN, PIANP, PDZD4, SHISA4, PCDHGA3, PCDHGA11, CYP46A1, PCDHGB4, PCDHGA2, HSD11B1L
